# autosomal dominant nonsyndromic deafness 37

Organism: Homo sapiens
Source: Rat Genome Database disease ontology annotations
Evidence codes: IAGP association of genotype and phenotype

An autosomal dominant nonsyndromic deafness that has material basis in heterozygous mutation in the COL11A1 gene on chromosome 1p21.1.

Genes annotated directly (1):
- COL11A1 (collagen type XI alpha 1 chain): IAGP from ClinVar; IAGP from OMIM; IAGP from ClinVar PMID:10486316; 5 more

Identifier: DOID:0070601
Synonyms: autosomal dominant deafness 37; DFNA37; HEARING LOSS, AUTOSOMAL DOMINANT 37
Parent terms: is a autosomal dominant nonsyndromic deafness
